Organism: Candida albicans SC5314
Source: Gene Ontology annotations
Aspect: biological process
Evidence codes: IBA biological aspect of ancestor; IDA direct assay; IEA electronic annotation

Genes annotated directly (4):
- VPS34 (phosphatidylinositol 3-kinase): acts upstream of or within, IDA PMID:15632428
- PIKALPHA: acts upstream of or within, IEA
- HAL21 (3'(2'),5'-bisphosphate nucleotidase): acts upstream of or within, IEA
- HAL22 (Hal22p): acts upstream of or within, IEA

Genes annotated directly: involved in, IBA (7):
CAALFM_C105980WA, FAB1, IPK2, KCS1, MSS4, PIKA, STT4

GO term: phosphatidylinositol phosphate biosynthetic process
The chemical reactions and pathways resulting in the formation of phosphatidylinositol phosphate.
Identifier: GO:0046854
Synonyms: phosphatidylinositol phosphate biosynthesis; PIP biosynthesis; PtdInsP biosynthesis
Parent terms: is a glycerophospholipid biosynthetic process
Child terms with annotated genes: phosphatidylinositol-3-phosphate biosynthetic process (1)
